Gene set: dosage compensation
Species: Homo sapiens
Database: Harmonizome dataset GO Biological Process Annotations 2023
Description: Compensating for the two-fold variation in X:autosome chromosome ratios between sexes by a global activation or inactivation of all, or most of, genes on one or both of the X chromosomes. (Gene Ontology, GO_0007549)
Link: http://amigo.geneontology.org/amigo/term/GO_0007549
Set type: biological process
Association: gene-biological process associations from curated gene annotations
Measurement: association by literature curation

Genes (10):
RBM15, METTL3, YTHDC1, HNRNPU, SMCHD1, MACROH2A2, RBM15B, LRIF1, BRCA1, MACROH2A1
